NDR2
Homo sapiens, Harmonizome dataset Kinase Library Serine Threonine Kinome Atlas

serine/threonine kinase 38 like.  (NCBI Entrez Gene Database, 23012)

Set type: kinase
Association: substrate-kinase associations from high-thorughput phosphoproteomics data
Measurement: protein phosphorylation by PSPA

Genes (100):
- BEGAIN (brain enriched guanylate kinase associated)
- RBMX (RNA binding motif protein X-linked)
- ARHGAP11A (Rho GTPase activating protein 11A)
- ORAI1 (ORAI calcium release-activated calcium modulator 1)
- RPP30 (ribonuclease P/MRP subunit p30)
- SAP30L (SAP30 like)
- KRCC1 (lysine rich coiled-coil 1)
- EPC1 (enhancer of polycomb 1)
- SBNO1 (strawberry notch homolog 1)
- SOX13 (SRY-box transcription factor 13)
- MAGEA1 (MAGE family member A1)
- RBM6 (RNA binding motif protein 6)
- ARHGEF11 (Rho guanine nucleotide exchange factor 11)
- KATNIP (katanin interacting protein)
- MYO1F (myosin IF)
- ERC1 (ELKS/RAB6-interacting/CAST family member 1)
- CDK13 (cyclin dependent kinase 13)
- GPRIN1 (G protein regulated inducer of neurite outgrowth 1)
- PRPF40A (pre-mRNA processing factor 40A)
- KIF27 (kinesin family member 27)
- LATS1 (large tumor suppressor kinase 1)
- MCOLN2 (mucolipin TRP cation channel 2)
- CIC (capicua transcriptional repressor)
- MKI67 (marker of proliferation Ki-67)
- PALM2AKAP2 (PALM2 and AKAP2 fusion)
- CTR9 (CTR9 component of Paf1/RNA polymerase II complex)
- ALKBH5 (alkB homolog 5, RNA demethylase)
- RECQL4 (RecQ like helicase 4)
- ARHGAP15 (Rho GTPase activating protein 15)
- PALLD (palladin, cytoskeletal associated protein)
- ZNF687 (zinc finger protein 687)
- CDKL5 (cyclin dependent kinase like 5)
- METAP2 (methionyl aminopeptidase 2)
- FRMD4A (FERM domain containing 4A)
- GPBP1L1 (GC-rich promoter binding protein 1 like 1)
- LDB1 (LIM domain binding 1)
- GLI1 (GLI family zinc finger 1)
- GLI2 (GLI family zinc finger 2)
- TCF20 (transcription factor 20)
- MVD (mevalonate diphosphate decarboxylase)
- AKAP8 (A-kinase anchoring protein 8)
- ABTB3 (ankyrin repeat and BTB domain containing 3)
- LIPE (lipase E, hormone sensitive type)
- AFDN (afadin, adherens junction formation factor)
- LTBP1 (latent transforming growth factor beta binding protein 1)
- TMEM237 (transmembrane protein 237)
- SNRK (SNF related kinase)
- FLJ22184
- CREBZF (CREB/ATF bZIP transcription factor)
- CEP170B (centrosomal protein 170B)
- SAP30 (Sin3A associated protein 30)
- BUD13 (BUD13 spliceosome associated protein)
- URI1 (URI1 prefoldin like chaperone)
- PRKDC (protein kinase, DNA-activated, catalytic subunit)
- AMOTL1 (angiomotin like 1)
- CNOT12 (CCR4-NOT transcription complex subunit 12)
- GPBP1 (GC-rich promoter binding protein 1)
- MYBBP1A (MYB binding protein 1a)
- EPB41L4A (erythrocyte membrane protein band 4.1 like 4A)
- RARG (retinoic acid receptor gamma)
- ZC3H13 (zinc finger CCCH-type containing 13)
- ZNF219 (zinc finger protein 219)
- DRD4 (dopamine receptor D4)
- PHF2 (PHD finger protein 2)
- FKBP15 (FKBP prolyl isomerase family member 15)
- SAMD4A (sterile alpha motif domain containing 4A)
- SIPA1L1 (signal induced proliferation associated 1 like 1)
- EEIG2 (EEIG family member 2)
- SPAST (spastin)
- NCOA1 (nuclear receptor coactivator 1)
- EEPD1 (endonuclease/exonuclease/phosphatase family domain containing 1)
- PYGO2 (pygopus family PHD finger 2)
- HNRNPL (heterogeneous nuclear ribonucleoprotein L)
- AEBP2 (AE binding protein 2)
- RBMXL1 (RBMX like 1)
- RFX5 (regulatory factor X5)
- PXN (paxillin)
- UPF3A (UPF3A regulator of nonsense mediated mRNA decay)
- RPRD2 (regulation of nuclear pre-mRNA domain containing 2)
- KIF14 (kinesin family member 14)
- KIF1C (kinesin family member 1C)
- NUMB (NUMB endocytic adaptor protein)
- IRX2 (iroquois homeobox 2)
- MAP3K9 (mitogen-activated protein kinase kinase kinase 9)
- TOP2A (DNA topoisomerase II alpha)
- NKD2 (NKD inhibitor of Wnt signaling pathway 2)
- SYTL5 (synaptotagmin like 5)
- DISP2 (dispatched RND transporter family member 2)
- BMP2K (BMP2 inducible kinase)
- DNAJB14 (DnaJ heat shock protein family (Hsp40) member B14)
- ATOSB (atos homolog B)
- SRRM2 (serine/arginine repetitive matrix 2)
- GTF2F1 (general transcription factor IIF subunit 1)
- CUX1 (cut like homeobox 1)
- PHC3 (polyhomeotic homolog 3)
- PIANP (PILR alpha associated neural protein)
- PAG1 (phosphoprotein membrane anchor with glycosphingolipid microdomains 1)
- FUS (FUS DNA/RNA binding protein)
- KANK1 (KN motif and ankyrin repeat domains 1)
- DDX54 (DEAD-box helicase 54)
